Organism: Gallus gallus
Source: Gene Ontology annotations
Aspect: molecular function
Evidence codes: IBA biological aspect of ancestor; IEA electronic annotation; ISS sequence or structural similarity

Genes annotated directly (1):
- MMACHC (methylmalonic aciduria (cobalamin deficiency) cblC type, with homocystinuria): enables, IEA; IBA; ISS

GO term: cyanocobalamin reductase (cyanide-eliminating) (NADP+) activity
Catalysis of the reaction: cob(I)alamin + hydrogen cyanide + NADP+ = cyanocob(III)alamin + H+ + NADPH.
Identifier: GO:0033787
Parent terms: is a oxidoreductase activity, acting on metal ions, NAD or NADP as acceptor
